# ECTODERMAL DYSPLASIA

Organism: Homo sapiens
Source: Enrichr library Jensen DISEASES Curated 2025
Set type: genes associated with a disease
Resource: http://diseases.jensenlab.org/

Genes (11):
KCTD1, KRT14, GJB6, EDA, EDAR, NFKBIA, EDARADD, IKBKG, WNT10A, TP63, SETBP1
